# absent claw of hindlimb digit 3

Organism: Xenopus tropicalis
Source: Xenbase phenotype annotations

Absence of claw of hindlimb digit 3.

Genes whose perturbation gives this phenotype (1):
- hoxc13 (homeobox C13): CRISPR PMID:38499530

Identifier: XPO:0126160
Synonyms: missing claw of hindlimb digit 3
